Organism: Homo sapiens
Source: PathWhiz, Enrichment Map gene sets

Genes (4):
GPI, GUSB, HK1, UGT8

Pathway: Mucopolysaccharidosis VII. Sly Syndrome
Identifier: PW121876
